# mitotic cell cycle phase transition (GO:0044772)

Organism: Drosophila melanogaster
Source: FlyEnrichr library GO Biological Process GeneRIF
Set type: genes linked to the term through PubMed papers that mention both

Genes (11):
- p115 (p115)
- Dcr-1 (Dicer-1)
- stg (string)
- ban
- CycB3 (Cyclin B3)
- CycA (Cyclin A)
- CalpA (Calpain-A)
- Cks30A (Cyclin-dependent kinase subunit 30A)
- Cdk1 (Cyclin-dependent kinase 1)
- foxo (forkhead box, sub-group O)
- dap (dacapo)
